# PMC6693777 F6

Organism: Homo sapiens
Source: Enrichr library PFOCR Pathways 2023
Set type: genes read from a pathway figure of a published paper
Resource: https://pfocr.wikipathways.org/

Genes (16):
G6PC1, MST1, INSR, SKP2, INS2, KLF2, IL6, CDK2, ATM, STAT3, PTEN, BNIP3, EGF, INS, MDM2, FOXG1

Study: PMC6693777
